FOXL2 (forkhead box L2)
Homo sapiens, ChEA3 tissue library, upper GI

Content: genes co-expressed with the factor in samples of this tissue

Co-expressed genes (300):
RPL7AP26, AC005722.4, AC016909.2, MAPK6P2, VN2R3P, GOT1L1, RP5-1065J22.2, RPL7P53, SEL1L2, FCF1P6, RPS15AP3, PLSCR2, BTF3P8, RP11-486G15.1, ZNF717, NIPA2, RPSAP28, KLF2P4, KRTAP5-11, RP11-80I15.1, PHF6, AGPAT3, STPG2, SRRM3, NPM1P6,
RPL12P19, LPXN, SPATS1, TREX1, DAPP1, SLC35B4, ZNF256, VANGL2, PLAAT2, ZNF701, MS4A5, RP11-436H11.1, ALDH18A1, RPL3P5, COL6A5, DCAF6, USP51, RP11-341N2.5, PTPRH, FOXB2, ZNF385A, KLHDC4, SPIDR, NPR2, RSPO4,
UQCC5, RPS20P33, RP11-1281K21.10, INO80, TEKT4P2, SIRT6, RP11-8J23.1, CCDC9, RPL5P23, AJAP1, FAR2, PLS3, RAB3GAP1, QPCT, ZNF34, EIF4A3, IL7, FUBP3, MRPS2, NOLC1, PDAP1, CYB5B, NOP2, ICAM3, MARCHF11,
BAK1, SLC25A43, PMPCA, AC145141.1, NONO, TMT1A, PLA2G4A, TOP1MT, SLC9A3P2, EED, NPM1P13, VAX2, CMBL, ATP5F1B, HOXD11, NEK2P4, RP3-393P12.1, HMX1, MCFD2, SRFBP1, WBP11P1, KIRREL1, GJA3, RAD23B, PRKD2,
SSTR5, STK38, CDC25B, HOXD13, POTEF, RP11-989E6.13, CCT8, TEX19, PPT2, AL021546.6, GOT2, ALG1, VEGFC, XRCC6P2, YWHAZP2, PEX12, RP11-229P13.27, NOL10, KRT9, PAX7, RRP12, EIF5A, RP11-146E13.5, ABHD17AP4, GLYATL2,
ALX4, PLPBP, NT5DC4, IQCJ-SCHIP1, ULBP3, SSU72L2, F13B, TLX1, SHISA6, PEA15, TMED4, PLK1, SSU72L5, LHX3, NETO2, COL13A1, RSPH3, DUSP5P1, RP11-262H14.5, PIK3R6, CCT5, PPIAP9, UCN2, NEK1, YBX1P2,
C1QL4, HNRNPA3P12, SF3B4, CCT6A, RP11-540B6.2, COL17A1, RP5-961K14.1, HOXD12, RP11-244F12.1, FOXM1, KRT8P14, RP11-61N20.3, ANXA2P1, SCD, NCBP1, SLC25A5P5, GEMIN8P4, KBTBD8, C1orf159, EGFR, PSPHP1, HIBCH, TIGD3, RALY, MYBL2,
TSSK6, SLC45A1, EIF3B, CSE1L, FIBCD1, SRP9P1, AC009237.8, CCT5P2, RAG1, UQCC1, SLC7A10, SUMF2, VAV2, PCNA, KLK14, SAPCD2, FSCN1, IGHVII-28-2, CHCHD2, RRP8, HOXC10, XRCC6P5, NECAB2, MTX1LP, TMX2,
SNRPFP1, GAPDHP38, DOK6, VOPP1, ACTBP1, RP11-5P18.10, SCDP1, HSPE1P3, HOXC13, SLC39A7, KRT74, CHCHD2P8, BHMT2, ALG1L6P, SHMT2, ACTL8, F8A3, RP5-994D16.12, SLC7A5, UBQLN4P1, XRCC6, RP11-603B24.2, PKM, DARS2, GAPDHP65,
FAM53A, CDH3, EEF1A1P16, TPM4, SLC39A1, RP11-500M8.7, HNRNPA3P10, RANP1, RPL5P6, YWHAZP4, HNRNPA1P8, ZNF148, ACSL4, HSPA9, FAM201B, EN1, EIF4A1P7, YWHAG, RANP6, TAMALIN, GAPDHP58, CRYBB2, MCM7, PADI3, SLC3A2,
KRT8P13, PKMYT1, PDIA3, RP4-641G12.4, CAV2, HSPD1P5, PSME2P2, RANGAP1, KRT8P18, ZFAND2B, HOXC9, POLD2P1, DYNC2I2, PFN1, INHA, DLK2, RP11-447H19.1, XPOT, EMX1, STAT1, TSSK5P, GAPDHP69, TSPAN33, RPF1, DDRGK1,
CTD-2033A16.2, PKMP5, ESPNL, PSPH, ARTN, ALPP, SPANXC, HOXD9, PRNP, CCT3, KCNJ5-AS1, PRPS1P2, RP11-630I5.1, DDX21, RALGDS, AHCY, PIP5KL1, WNT3A, AC018641.7, HMGA1P1, EIF5AP4, MSL2, CAV1, SGCA, RP11-216L13.21
